FGB (Homo sapiens): relations recorded in curated interaction databases

FGB interacts with ADK (IntAct/BioGRID) [PMID 28514442, 33961781]; ADSL (IntAct/BioGRID) [PMID 28514442]; AGPAT1 (BioGRID) [PMID 33961781]; AIMP2 (IntAct/BioGRID) [PMID 21900206]; ALDH2 (IntAct/BioGRID) [PMID 26186194, 28514442, 33961781]; ANXA7 (IntAct/BioGRID) [PMID 21900206]; APP (BioGRID) [PMID 27221710]; ARFGAP1 (BioGRID) [PMID 33961781]; ARHGAP1 (IntAct/BioGRID) [PMID 28514442, 33961781]; ARMT1 (IntAct/BioGRID) [PMID 28514442, 33961781]; ASB6 (BioGRID) [PMID 24337577]; ASB7 (BioGRID) [PMID 24337577]; ASCC1 (IntAct/BioGRID) [PMID 26186194, 28514442, 33961781]; ATG3 (IntAct/BioGRID) [PMID 28514442]; ATPAF2 (BioGRID) [PMID 33961781]; BLVRB (IntAct/BioGRID) [PMID 28514442, 33961781]; BTF3L4 (BioGRID) [PMID 33961781]; C18orf21 (BioGRID) [PMID 33961781]; C1QBP (IntAct) [PMID 28565870]; CAB39 (IntAct/BioGRID) [PMID 28514442]; CALR (DIP/BioGRID) [PMID 7592883]; CAST (BioGRID) [PMID 33961781]; CCNYL1 (IntAct/BioGRID) [PMID 28514442, 33961781]; CCR1 (BioGRID) [PMID 33961781]; CDH5 (BIND) [PMID 15723073].
FGB interacts with CDKN1A (IntAct/BioGRID) [PMID 21900206]; CERS3 (BioGRID) [PMID 33961781]; CFTR (IntAct) [PMID 31324722]; CHMP1A (BioGRID) [PMID 33961781]; CHORDC1 (BioGRID) [PMID 33961781]; CHRDL2 (BioGRID) [PMID 33961781]; CIR1 (BioGRID) [PMID 33961781]; CLU (BioGRID) [PMID 24981860]; CP (BioGRID) [PMID 24981860]; CSNK2B (BioGRID) [PMID 21988832]; CTH (IntAct/BioGRID) [PMID 28514442, 33961781]; CTNNBL1 (IntAct/BioGRID) [PMID 28514442, 33961781]; CYP3A43 (BioGRID) [PMID 33961781]; DBNL (BioGRID) [PMID 33961781]; DDAH1 (IntAct/BioGRID) [PMID 28514442]; DDX1 (BioGRID) [PMID 33961781]; DDX19B (IntAct/BioGRID) [PMID 26186194, 28514442]; DENR (IntAct/BioGRID) [PMID 28514442, 33961781]; DIS3 (IntAct/BioGRID) [PMID 28514442, 33961781]; DUSP3 (IntAct/BioGRID) [PMID 28514442]; EEF1A2 (IntAct/BioGRID) [PMID 28514442, 33961781]; EGFL8 (BioGRID) [PMID 33961781]; EIF2A (IntAct/BioGRID) [PMID 28514442, 33961781]; EIF3J (IntAct/BioGRID) [PMID 28514442, 33961781]; ESR2 (BioGRID) [PMID 29509190].
FGB interacts with ETF1 (IntAct/BioGRID) [PMID 28514442, 33961781]; F13B (IntAct) [PMID 31159152]; FARSB (IntAct/BioGRID) [PMID 28514442]; FBLN1 (BioGRID/HPRD) [PMID 7642629]; FEN1 (IntAct/BioGRID) [PMID 28514442, 33961781]; FGA (BIND/IntAct/DIP/BioGRID/HPRD) [PMID 9333233, 9628725, 10074346, 12356313, 14992584, 14992585 and 3 more]; FGG (BIND/IntAct/DIP/BioGRID/HPRD) [PMID 9333233, 9628725, 10074346, 12356313, 14992584, 14992585 and 3 more]; FN1 (BioGRID) [PMID 23750785]; FNDC1 (BioGRID) [PMID 33961781]; FOXO1 (BioGRID) [PMID 36964488]; FTO (IntAct/BioGRID) [PMID 28514442, 33961781]; GC (BioGRID) [PMID 24981860]; GCA (IntAct/BioGRID) [PMID 28514442]; GLRX3 (BioGRID) [PMID 33961781]; GLS (IntAct/BioGRID) [PMID 28514442]; GNAQ (IntAct/BioGRID) [PMID 28514442]; GNG8 (BioGRID) [PMID 33961781]; GNL1 (IntAct/BioGRID) [PMID 28514442, 33961781]; GOT1 (BioGRID) [PMID 33961781]; GPKOW (IntAct/BioGRID) [PMID 28514442, 33961781]; GRB7 (IntAct/BioGRID) [PMID 21900206]; GTF2F1 (IntAct/BioGRID) [PMID 28514442]; H2BC11 (IntAct/BioGRID) [PMID 28514442, 33961781]; HDGFL2 (IntAct/BioGRID) [PMID 28514442]; HDLBP (IntAct/BioGRID) [PMID 28514442, 33961781].
FGB interacts with HMGCS1 (IntAct/BioGRID) [PMID 28514442, 33961781]; HP (BioGRID) [PMID 24981860]; HPF1 (BioGRID) [PMID 33961781]; HPX (BioGRID) [PMID 24981860]; HSP90AA4P (IntAct) [PMID 28514442]; ITPA (IntAct/BioGRID) [PMID 28514442, 33961781]; KHDRBS2 (BioGRID) [PMID 17643375]; KIAA1143 (IntAct/BioGRID) [PMID 28514442]; KIF2A (IntAct/BioGRID) [PMID 28514442, 33961781]; KLK10 (BioGRID) [PMID 33961781]; KLK6 (IntAct) [PMID 12878203]; LETM1 (IntAct/BioGRID) [PMID 28514442, 33961781]; LGALS3 (BioGRID) [PMID 33961781]; LPA (BioGRID/HPRD) [PMID 10980194]; LRP1B (BioGRID) [PMID 21420681]; LSM1 (IntAct/BioGRID) [PMID 28514442]; LZIC (IntAct/BioGRID) [PMID 28514442, 33961781]; MAP2K1 (IntAct/BioGRID) [PMID 28514442, 33961781]; MAPK6 (IntAct/BioGRID) [PMID 28514442, 33961781]; MBNL1 (BioGRID) [PMID 33961781]; MCTS1 (IntAct/BioGRID) [PMID 28514442, 33961781]; MINDY3 (BioGRID) [PMID 33961781]; MIS12 (IntAct/BioGRID) [PMID 20360068]; NAA15 (IntAct/BioGRID) [PMID 28514442, 33961781]; NAA50 (IntAct/BioGRID) [PMID 28514442, 33961781].
FGB interacts with NARS1 (IntAct/BioGRID) [PMID 28514442, 33961781]; NID1 (BioGRID/HPRD) [PMID 1680863]; NME2 (IntAct/BioGRID) [PMID 28514442, 33961781]; NME2P1 (IntAct/BioGRID) [PMID 28514442, 33961781]; NSD2 (IntAct/BioGRID) [PMID 24981860]; ORM1 (BioGRID) [PMID 24981860]; OTUB1 (IntAct/BioGRID) [PMID 28514442, 33961781]; OXSR1 (IntAct/BioGRID) [PMID 28514442, 33961781]; P2RX6 (BioGRID) [PMID 33961781]; PAK1 (IntAct/BioGRID) [PMID 28514442, 33961781]; PAK2 (IntAct/BioGRID) [PMID 28514442, 33961781]; PAPOLA (IntAct/BioGRID) [PMID 28514442]; PAPSS1 (IntAct/BioGRID) [PMID 28514442, 33961781]; PBK (IntAct/BioGRID) [PMID 28514442, 33961781]; PDE6D (BioGRID) [PMID 33961781]; PHF11 (BioGRID) [PMID 33961781]; PHKA1 (BioGRID) [PMID 28514442, 33961781]; PIGT (BioGRID) [PMID 33961781]; PIK3R3 (IntAct/BioGRID) [PMID 21900206]; PINK1 (BioGRID) [PMID 33961781]; PIR (IntAct/BioGRID) [PMID 28514442, 33961781]; PMVK (IntAct/BioGRID) [PMID 28514442, 33961781]; PNPO (IntAct/BioGRID) [PMID 28514442, 33961781]; POU2F1 (IntAct/BioGRID) [PMID 28514442, 33961781]; PPID (IntAct/BioGRID) [PMID 28514442, 33961781].
FGB interacts with PPP2R2B (BioGRID) [PMID 33961781]; PRKCI (IntAct/BioGRID) [PMID 28514442, 33961781]; PRNP (BioGRID) [PMID 36543142]; PRR4 (BioGRID) [PMID 24981860]; PSME2 (IntAct/BioGRID) [PMID 28514442, 33961781]; PTPN11 (IntAct/BioGRID) [PMID 28514442, 33961781]; PUS7 (IntAct/BioGRID) [PMID 28514442]; PYGB (IntAct/BioGRID) [PMID 28514442]; PYM1 (IntAct/BioGRID) [PMID 28514442, 33961781]; RBM12 (IntAct/BioGRID) [PMID 28514442, 33961781]; RHBDD1 (BioGRID) [PMID 33961781]; RHOA (IntAct/BioGRID) [PMID 28514442, 33961781]; RING1 (IntAct/BioGRID) [PMID 28514442, 33961781]; RIPPLY3 (BioGRID) [PMID 33961781]; RNF181 (BioGRID) [PMID 26398855]; RPRD1A (IntAct/BioGRID) [PMID 28514442]; RPRD1B (IntAct/BioGRID) [PMID 28514442, 33961781]; RSL1D1 (IntAct/BioGRID) [PMID 30021884]; SAR1B (BioGRID) [PMID 33961781]; SARAF (BioGRID) [PMID 33961781]; SBDS (IntAct/BioGRID) [PMID 28514442, 33961781]; SCGB1D1 (BioGRID) [PMID 33961781]; SCRN1 (IntAct/BioGRID) [PMID 28514442]; SERPINA1 (BioGRID) [PMID 24981860]; SERPINA3 (BioGRID) [PMID 24981860].
FGB interacts with SERPINA5 (HPRD) [PMID 8148485]; SF3A1 (IntAct/BioGRID) [PMID 28514442, 33961781]; SLC25A6 (BioGRID) [PMID 33961781]; SLC6A1 (BioGRID) [PMID 33961781]; SLC9A5 (BioGRID) [PMID 33961781]; SLK (IntAct/BioGRID) [PMID 28514442, 33961781]; SMN1 (IntAct/BioGRID) [PMID 21900206]; SMN2 (IntAct/BioGRID) [PMID 21900206]; SNX27 (IntAct/BioGRID) [PMID 28514442, 33961781]; SNX3 (IntAct/BioGRID) [PMID 28514442, 33961781]; SNX6 (IntAct/BioGRID) [PMID 28514442, 33961781]; SOX2 (BioGRID) [PMID 34732716]; SP110 (BioGRID) [PMID 31753913]; SPR (IntAct/BioGRID) [PMID 28514442]; SSBP2 (BioGRID) [PMID 33961781]; SSUH2 (BioGRID) [PMID 33961781]; ST6GALNAC6 (BioGRID) [PMID 33961781]; STATH (BioGRID) [PMID 24981860]; STX17 (BioGRID) [PMID 33961781]; SYAP1 (IntAct/BioGRID) [PMID 28514442, 33961781]; TBC1D24 (IntAct/BioGRID) [PMID 28514442, 33961781]; TBCE (BioGRID) [PMID 33961781]; TCEA1 (IntAct/BioGRID) [PMID 28514442]; TES (IntAct/BioGRID) [PMID 28514442, 33961781]; TET2 (BioGRID) [PMID 29735542].
FGB interacts with TF (BioGRID) [PMID 24981860]; TK1 (IntAct/BioGRID) [PMID 21900206]; TLN1 (IntAct/BioGRID) [PMID 28514442, 33961781]; TMEM237 (IntAct/BioGRID) [PMID 26186194, 28514442, 33961781]; TMPO (BioGRID) [PMID 28902428]; TRIM31 (BioGRID) [PMID 34650049]; TRIM37 (BioGRID) [PMID 33194618]; UBA1 (IntAct/BioGRID) [PMID 28514442]; UBE2T (IntAct/BioGRID) [PMID 28514442, 33961781]; UBE2U (BioGRID) [PMID 33961781]; UBLCP1 (IntAct/BioGRID) [PMID 28514442, 33961781]; UFL1 (BioGRID) [PMID 32545848]; USO1 (IntAct/BioGRID) [PMID 28514442]; VPS26A (IntAct/BioGRID) [PMID 28514442, 33961781]; VRK1 (IntAct/BioGRID) [PMID 28514442, 33961781]; XPNPEP1 (BioGRID) [PMID 33961781]; YWHAQ (IntAct/BioGRID) [PMID 28514442, 33961781]; ZRANB1 (BioGRID) [PMID 35944360].
FGB is in a complex with FGA (CORUM) [PMID 19296670]; FGG (CORUM) [PMID 19296670].